# PD228752

Organism: Homo sapiens
Source: Probes & Drugs

Targets (5):
- ALDH1A1 (aldehyde dehydrogenase 1 family member A1): biochemical pActivity 5.55
- RORC (RAR related orphan receptor C): biochemical pActivity 6.95
- SMN1 (survival of motor neuron 1, telomeric): biochemical pActivity 4.9
- SNCA (synuclein alpha): biochemical pActivity 8.61
- TSHR (thyroid stimulating hormone receptor): biochemical pActivity 4.5
